# asparaginyl-tRNA aminoacylation

Organism: Mus musculus
Source: Gene Ontology annotations
Aspect: biological process
Evidence codes: IBA biological aspect of ancestor; IEA electronic annotation; ISO sequence orthology; ISS sequence or structural similarity

The process of coupling asparagine to asparaginyl-tRNA, catalyzed by asparaginyl-tRNA synthetase. The asparaginyl-tRNA synthetase is a class-II synthetase. The activated amino acid is transferred to the 3'-OH group of an asparagine-accetping tRNA.

Genes annotated directly (2):
- Nars2 (asparaginyl-tRNA synthetase 2 (mitochondrial)(putative)): involved in, IEA; ISS; IBA
- Nars1 (asparaginyl-tRNA synthetase 1): involved in, IEA; ISS; IBA; ISO

Further genes annotated to more specific terms (1):
- Dars2 (aspartyl-tRNA synthetase 2 (mitochondrial))

Identifier: GO:0006421
Parent terms: is a tRNA aminoacylation for protein translation
Child terms with annotated genes: mitochondrial asparaginyl-tRNA aminoacylation (1)
